# bile-salt sulfotransferase activity

Organism: Mus musculus
Source: Gene Ontology annotations
Aspect: molecular function
Evidence codes: IEA electronic annotation; ISO sequence orthology; ISS sequence or structural similarity

Catalysis of the reaction: 3'-phosphoadenosine 5'-phosphosulfate + taurolithocholate = adenosine 3',5'-bisphosphate + taurolithocholate sulfate.

Genes annotated directly (2):
- Sult2a6 (sulfotransferase family 2A, dehydroepiandrosterone (DHEA)-preferring, member 6): enables, IEA; ISS; ISO
- Sult2a1 (sulfotransferase family 2A, dehydroepiandrosterone (DHEA)-preferring, member 1): enables, IEA; ISS; ISO

Genes annotated directly: enables, ISO (7):
- Sult2a3 (sulfotransferase family 2A, dehydroepiandrosterone (DHEA)-preferring, member 3)
- Sult1c1 (sulfotransferase family, cytosolic, 1C, member 1)
- Sult2a4 (sulfotransferase family 2A, dehydroepiandrosterone (DHEA)-preferring, member 4)
- Sult2a8 (sulfotransferase family 2A, dehydroepiandrosterone (DHEA)-preferring, member 8)
- Sult2a5 (sulfotransferase family 2A, dehydroepiandrosterone (DHEA)-preferring, member 5)
- Sult2a2 (sulfotransferase family 2A, dehydroepiandrosterone (DHEA)-preferring, member 2)
- Sult2a7 (sulfotransferase family 2A, dehydroepiandrosterone (DHEA)-preferring, member 7)

Identifier: GO:0047704
Synonyms: bile-salt sulphotransferase activity
Parent terms: is a sulfotransferase activity
